GW632046X
Homo sapiens, Probes & Drugs

Targets (7):
- KDR (kinase insert domain receptor): biochemical pActivity 6.06
- GRK2 (G protein-coupled receptor kinase 2): inhibitor; biochemical pActivity 5.85
- PDGFRB (platelet derived growth factor receptor beta): inhibitor; biochemical pActivity 6.06
- FLT4 (fms related receptor tyrosine kinase 4): cellular pActivity 5.77
- FLT3 (fms related receptor tyrosine kinase 3): inhibitor; biochemical pActivity 7.58
- FLT1 (fms related receptor tyrosine kinase 1): cellular pActivity 5.77
- NNT (nicotinamide nucleotide transhydrogenase): inhibitor; biochemical pActivity 6.0
